GO term: polypeptide N-acetylgalactosaminyltransferase activity
Species: Bos taurus
Database: Gene Ontology annotations
Description: Catalysis of the reaction: UDP-N-acetyl-D-galactosamine + polypeptide = UDP + N-acetyl-D-galactosaminyl-polypeptide. This reaction is the modification of serine or threonine residues in polypeptide chains by the transfer of a N-acetylgalactose from UDP-N-acetylgalactose to the hydroxyl group of the amino acid; it is the first step in O-glycan biosynthesis.
Identifier: GO:0004653
Parent terms: is a acetylgalactosaminyltransferase activity; is a catalytic activity, acting on a protein
Aspect: molecular function
Evidence codes: IBA biological aspect of ancestor; IDA direct assay; IEA electronic annotation; ISS sequence or structural similarity

Genes annotated directly (5):
- GALNT8 (polypeptide N-acetylgalactosaminyltransferase 8): enables, IBA
- GALNT5 (polypeptide N-acetylgalactosaminyltransferase 5): enables, IBA; IEA
- GALNT18 (polypeptide N-acetylgalactosaminyltransferase 18): enables, IBA
- GALNT6 (polypeptide N-acetylgalactosaminyltransferase 6): enables, IEA; ISS; IBA
- GALNT1 (polypeptide N-acetylgalactosaminyltransferase 1): enables, IDA PMID:19460755; IDA PMID:3082881; IDA PMID:7685345; IDA PMID:9359852; 2 more

Genes annotated directly: enables, IEA (7):
GALNT12, GALNT13, GALNT14, GALNT16, GALNT3, GALNT7, GALNTL6

Genes annotated directly: enables, IEA; IBA (6):
GALNT10 GALNT17 GALNT15 GALNT11 GALNT2 GALNT9
